Gene list: MP_ABNORMAL_MACROPHAGE_CELL_NUMBER
Species: Mus musculus
Database: MSigDB 2026.2.Mm, Mammalian Phenotype Ontology
Description: an anomaly in the number of macrophages
Exact source: MP:0020202

Members (263):
1700016L21Rik, Abcg1, Adgre1, Adgrf5, Ager, Akr1a1, Ankrd11, Ano5, Apc, Arhgap15, Arpc1b, Asah1, Asl, Atm, B3gnt6, Bach2, Bbln, Bcl3, Bcs1l, Bhlhe41, Birc3, C1qtnf7, C3, C3ar1, C4b,
C5ar1, Camk4, Cartpt, Ccbe1, Ccdc92, Ccl2, Ccr2, Ccr4, Ccr7, Cd200, Cd209b, Cd47, Cd59a, Cd82, Cebpb, Cemip, Ciita, Clcn7, Cldn18, Clec2d, Cnn2, Cnot3, Col10a1, Csf1, Csf1r,
Cstb, Ctsk, Ctsl, Cxcl14, Cyp19a1, Cyp27b1, Dck, Dclre1c, Dkk2, Dmp1, Dnm2, Dock2, Dok3, Dpp3, Dpp4, Ebf1, Ebi3, Ecsit, Egr1, Epsti1, Esr1, Esrra, Fam210a, Fam3a, Fam3d,
Farp2, Fblim1, Fgfr3, Flt3l, Fos, Fosl2, Ftx, Gab2, Gata1, Ggt1, Gjd4, Gmds, Gnptab, Golga2, Gpr55, Gpr68, Gt(ROSA)26Sor, Gulp1, Hcst, Hfe, Hivep3, Hmox1, Hr, Hspg2, Iapp,
Ibsp, Id1, Idh2, Ifih1, Ifnb1, Ifngr1, Ighm, Ikzf1, Il13, Il18, Il18bp, Il1rl2, Il2rg, Il36g, Il6st, Inpp4b, Inpp5d, Irak3, Irf8, Irs1, Itgam, Itgb2, Itgb3, Itln1, Jak3,
Kl, Klf15, Kmt2e, Lamp3, Lancl2, Lcn2, Ldlr, Lep, Lgals3, Lif, Lifr, Lilrb4a, Litaf, Lmbr1l, Lrp5, Lrrk1, Lsp1, Ly6a, Lyn, Lyst, Maea, Mc4r, Mdk, Mefv, Mexis,
Mfap2, Mfng, Mir122, Mir338, Mitf, Mmp2, Mmp9, Mpz, Ms4a7, Msi2, Msx2, Mtnr1a, Myct1, Myd88, Ncor2, Nfe2, Nfe2l2, Nfkb1, Nfkbia, Nfkbib, Nlrp1a, Nlrp3, Nos2, Notch2, Notch3,
Npc1, Npffr2, Npy2r, Nr3c1, Ociad1, P2rx7, Pax5, Pcdh7, Pik3cg, Pla2g15, Plat, Plcg2, Pld4, Plekho2, Pmepa1, Postn, Ppard, Ppt2, Prkdc, Prox1, Pth, Pthlh, Ptn, Ptpn2, Ptpn6,
Rab33b, Rad50, Rag1, Rag2, Rarres2, Rassf2, Relb, Rgs10, Riox2, Rnase2a, Rnf213, Runx1, Sctr, Selenow, Sfrp4, Sftpd, Sgpl1, Sh3bp2, Shcbp1, Sirt7, Slc29a3, Slc48a1, Smpd1, Snx10, Sostdc1,
Sparc, Spi1, Spink14, Spp1, Sqstm1, Stat1, Steap4, Stk4, Suco, Sugct, Sumf1, Tcf7, Tcirg1, Tg, Tgm2, Thbs4, Thra, Thrb, Ticam1, Tmem178, Tmem268, Tmem64, Tnfaip3, Tnfrsf11a, Tnfrsf11b,
Tnfsf11, Tnip1, Tob2, Trem2, Trib1, Trpv5, Tusc2, Usp21, Vcp, Wdr1, Wrn, Zc3h12c, Zfp467
